Organism: Mus musculus
Source: miEAA, miRWalk GO mature

microRNAs (7):
- mmu-miR-140-5p
- mmu-miR-181a-5p
- mmu-miR-19b-3p
- mmu-miR-24-3p
- mmu-miR-301b-3p
- mmu-miR-34a-5p
- mmu-miR-93-5p

microRNA set: GO0060136 embryonic process involved in female pregnancy
